Organism: Mus musculus
Source: Alliance of Genome Resources curated wild-type expression
Aspect: anatomical structure

Genes expressed here (26):
- Adamtsl5 (ADAMTS-like 5): (TS22, immunohistochemistry) PMID:23010571
- Aldh1a2 (aldehyde dehydrogenase family 1, subfamily A2): (TS22, RNA in situ) PMID:11744377
- Ano10 (anoctamin 10): (TS22, RNA in situ) PMID:19059364
- Ano6 (anoctamin 6): (TS22, RNA in situ) PMID:19059364
- Ano8 (anoctamin 8): (TS22, RNA in situ) PMID:19059364
- Axin2 (axin 2): (TS26, knock-in reporter) PMID:21806977
- Bsg (basigin): (TS23, RNA in situ) PMID:9639355
- Ceacam1 (CEA cell adhesion molecule 1): (TS23, immunohistochemistry) PMID:8896983
- Dag1 (dystroglycan 1): (TS25, RNA in situ) PMID:11798066
- Dlk1 (delta like non-canonical Notch ligand 1): (TS24, immunohistochemistry) PMID:30888503
- Egr1 (early growth response 1): (TS22, RNA in situ) PMID:2351070
- Fgf10 (fibroblast growth factor 10): (TS21, RNA in situ) PMID:27826253
- Fgf7 (fibroblast growth factor 7): (TS22, RNA in situ) PMID:7655084; (TS24, RNA in situ) PMID:7655084
- Fst (follistatin): (TS26, RNA in situ) PMID:7619733
- Hic1 (hypermethylated in cancer 1): (TS22, RNA in situ) PMID:10072440
- Id1 (inhibitor of DNA binding 1, HLH protein): (TS22, RNA in situ) PMID:8922523
- Id3 (inhibitor of DNA binding 3): (TS22, RNA in situ) PMID:8922523
- Mdk (midkine): (TS22, immunohistochemistry) PMID:7867507
- Mmp2 (matrix metallopeptidase 2): (TS22, RNA in situ) PMID:1373140
- Pkd1 (polycystin 1, transient receptor potential channel interacting): (TS22, RNA in situ) PMID:10213389
- Ptma (prothymosin alpha): (TS24, RNA in situ) PMID:8866647; (TS26, RNA in situ) PMID:8866647
- Ptn (pleiotrophin): (TS22, immunohistochemistry) PMID:7867507
- Sdc1 (syndecan 1): (TS22, immunohistochemistry) PMID:7867507
- Tgfb1 (transforming growth factor, beta 1): (TS21, immunohistochemistry)
- Trp53 (transformation related protein 53): (TS22, RNA in situ) PMID:1821855
- Wls (wntless WNT ligand secretion mediator): (TS22, immunohistochemistry) PMID:20549736; (TS22, RNA in situ) PMID:20549736

Further genes annotated to more specific terms (17):
Egfr, Lamc1, Col1a2, Six1, Cdk11b, Lox, Pmp22, Lamb1, Ccn2, Pdgfrb, Fn1, Col3a1, Col5a1, Vim, Col4a1, Tgfbi, Col6a1

Structure: salivary gland mesenchyme
Identifier: EMAPA:32817
Parent terms: is a oral region mesenchyme; part of salivary gland
Child terms with annotated genes: submandibular gland mesenchyme (19)
